GO term: protein-arginine omega-N monomethyltransferase activity
Species: Dictyostelium discoideum
Database: Gene Ontology annotations
Description: Catalysis of the addition of a methyl group to either of the unmethylated terminal nitrogen atoms (also called omega nitrogen) in peptidyl-arginine to form an omega-N-G-monomethylated arginine residue. The reaction is S-adenosyl-L-methionine + [protein]-L-arginine = S-adenosyl-L-homocysteine + [protein]-Nomega-methyl-L-arginine.
Identifier: GO:0035241
Synonyms: protein arginine omega-N monomethylase activity
Parent terms: is a protein-arginine N-methyltransferase activity
Aspect: molecular function
Evidence codes: IEA electronic annotation; ISS sequence or structural similarity

Genes annotated directly (1):
- prmt1 (protein arginine methyltransferase): enables, ISS; IEA
